GO term: endothelial cell activation
Species: Canis lupus familiaris
Database: Gene Ontology annotations
Description: The change in morphology and behavior of an endothelial cell resulting from exposure to a cytokine, chemokine, cellular ligand, or soluble factor.
Identifier: GO:0042118
Parent terms: is a cell activation
Child terms with annotated genes: endothelial cell activation involved in immune response (1)
Aspect: biological process
Evidence codes: IEA electronic annotation

Genes annotated directly: involved in, IEA (5):
SMAD4, HOXA9, PRMT5, CXCL10, BMPER

Further genes annotated to more specific terms (1):
- TCIM (transcriptional and immune response regulator)
